# CLCC1

Organism: Homo sapiens
Source: miEAA, NPInter mature

microRNAs (69):
- hsa-miR-374c-5p
- hsa-miR-200b-5p
- hsa-miR-1299
- hsa-miR-506-3p
- hsa-miR-181b-5p
- hsa-miR-181a-3p
- hsa-miR-615-3p
- hsa-miR-626
- hsa-miR-199b-5p
- hsa-miR-29a-3p
- hsa-miR-199a-5p
- hsa-miR-4272
- hsa-miR-130a-3p
- hsa-miR-30c-1-3p
- hsa-miR-330-3p
- hsa-miR-422a
- hsa-miR-2116-3p
- hsa-miR-222-3p
- hsa-miR-3168
- hsa-miR-543
- hsa-miR-378i
- hsa-miR-10b-3p
- hsa-miR-3129-5p
- hsa-miR-199a-3p
- hsa-miR-9-3p
- hsa-miR-138-2-3p
- hsa-miR-155-3p
- hsa-miR-655-3p
- hsa-miR-18b-3p
- hsa-miR-1302
- hsa-miR-30b-3p
- hsa-miR-200a-3p
- hsa-miR-30a-3p
- hsa-miR-26b-3p
- hsa-miR-181d-5p
- hsa-miR-518c-3p
- hsa-miR-99a-3p
- hsa-miR-1304-5p
- hsa-miR-378a-5p
- hsa-miR-378c
- hsa-miR-485-3p
- hsa-miR-378h
- hsa-miR-22-3p
- hsa-miR-99b-3p
- hsa-miR-199b-3p
- hsa-miR-181c-3p
- hsa-miR-600
- hsa-miR-19b-2-5p
- hsa-miR-378d
- hsa-miR-2113
- hsa-miR-30e-3p
- hsa-miR-30d-3p
- hsa-miR-378e
- hsa-miR-548k
- hsa-miR-512-3p
- hsa-miR-223-3p
- hsa-miR-378f
- hsa-miR-429
- hsa-miR-10a-3p
- hsa-miR-590-3p
- hsa-miR-326
- hsa-miR-200c-3p
- hsa-miR-218-1-3p
- hsa-miR-19b-1-5p
- hsa-miR-18a-3p
- hsa-miR-4262
- hsa-miR-378b
- hsa-miR-4735-3p
- hsa-miR-125b-2-3p
